Organism: Homo sapiens
Source: Probes & Drugs

Targets (4):
- SLC5A7 (solute carrier family 5 member 7): biochemical pActivity 4.52
- CHRNA4 (cholinergic receptor nicotinic alpha 4 subunit): biochemical pActivity 7.62
- CHRNA7 (cholinergic receptor nicotinic alpha 7 subunit): biochemical pActivity 5.64
- CHRNB2 (cholinergic receptor nicotinic beta 2 subunit): biochemical pActivity 7.62

Compound: Tetramethylammonium
